# Type I hemidesmosome assembly

Organism: Homo sapiens
Source: Harmonizome dataset Reactome Pathways
Set type: pathway
Association: protein-pathway associations from curated pathways
Measurement: association by literature curation

Genes (9):
ITGB4, COL17A1, PLEC, DST, LAMB3, LAMC2, LAMA3, ITGA6, CD151

Link: http://www.reactome.org/PathwayBrowser/#/R-HSA-446107
